Epichloe festucae: curated Gene Ontology annotations
Source: UniProt-GOA
Evidence codes: IMP mutant phenotype; IPI physical interaction

identical protein binding (molecular function, GO:0042802)
- noxR (PB1 domain-containing protein): enables, IPI with UniProtKB:A0JC82 PMID:21282602

protein binding (molecular function, GO:0005515)
- BemA (Polarity protein BemA): enables, IPI with UniProtKB:A0JC82 PMID:21282602; enables, IPI with UniProtKB:D1MYR8 PMID:21282602
- racA (RacA): enables, IPI with UniProtKB:A0JC82 (part of symbiont-mediated suppression of host innate immune response) PMID:17041146
- Cdc24 (Guanine-nucleotide exchange factor Cdc24): enables, IPI with UniProtKB:A0JC82 PMID:21282602; enables, IPI with UniProtKB:D1MYR7 PMID:21282602
- noxR: enables, IPI with UniProtKB:D1MYR7 PMID:21282602; enables, IPI with UniProtKB:D1MYR8 PMID:21282602

superoxide-generating NADPH oxidase activator activity (molecular function, GO:0016176)
- noxR: enables, IMP (part of symbiont-mediated suppression of host innate immune response; has input UniProtKB:Q2PEP0) PMID:17041146

symbiont-mediated suppression of host innate immune response (biological process, GO:0052170)
- racA: involved in, IMP PMID:17041146
- noxR: involved in, IMP PMID:17041146
